# mitochondrial complex V (ATP synthase) deficiency nuclear type 2

Organism: Homo sapiens
Source: Alliance of Genome Resources disease annotations
Evidence codes: IAGP association of genotype and phenotype

A mitochondrial complex V (ATP synthase) deficiency that has material basis in mutation in the TMEM70 gene on chromosome 8q21.

Associated genes (1):
- TMEM70 (transmembrane protein 70): implicated, IAGP

Identifier: DOID:0060331
Synonyms: MC5DN2; mitochondrial complex V (ATP synthase) deficiency, TMEM70 type; neonatal mitochondrial encephalocardiomyopathy due to ATP synthase deficiency; nuclearly-encoded mitochondrial complex V (ATP synthase) deficiency 2
Parent terms: is a mitochondrial complex V (ATP synthase) deficiency; is a mitochondrial encephalomyopathy
